UBQLN1 (Homo sapiens): relations recorded in MSigDB transcription factor motif sets

UBQLN1 has its expression controlled by ATF3; BACH2; CEBPA; CEBPB; ESR1; FOXO4; JUN; LEF1; MAZ; SREBF1.